# MSpaapa

Organism: Caenorhabditis elegans
Source: Alliance of Genome Resources curated wild-type expression

embryonic cell

Genes expressed here (4):
- elt-6 (Transcription factor elt-6): (Nematoda Life Stage, in situ reporter) PMID:11532911
- hlh-2 (Helix-loop-helix protein hlh-2): (Nematoda Life Stage, immunohistochemistry) PMID:9187144
- egl-18 (Putative transcription factor egl-18): (Nematoda Life Stage, in situ reporter) PMID:11532911
- pha-4 (Defective pharyngeal development protein 4): (Nematoda Life Stage, in situ reporter) PMID:18587405

Identifier: WBbt:0006554
Parent terms: is a embryonic cell
